Organism: Homo sapiens
Source: Human Phenotype Ontology gene annotations

Genes with this phenotype in their diseases (2):
- BHLHA9 (basic helix-loop-helix family member a9): Mesoaxial synostotic syndactyly with phalangeal reduction (ORPHA:157801, very frequent); mesoaxial synostotic syndactyly with phalangeal reduction (OMIM:609432)
- FIG4 (FIG4 phosphoinositide 5-phosphatase): Yunis-Varon syndrome (OMIM:216340, 1/1)

Further genes annotated to more specific terms (40):
ABCC9 ACVR1 BMP2 BMPR1B CHST11 CHSY1 CPLX1 CTBP1 EIF4A3 ERF FGFR1 FGFR2 FGFRL1 FLNA GDF5 GJA1 GLI3 GPC4 HOXA13 HOXD13 IHH KAT6A KCNJ8 LETM1 MAP3K20
MGP NELFA NOG NSD2 PIGG PTHLH PUF60 ROBO1 SALL4 SF3B4 SLC13A1 TOP2B TPR VAC14 WHCR

Phenotype: Aplasia/Hypoplasia of the hallux
Absence or underdevelopment of the big toe.
Identifier: HP:0008362
Synonyms: Absent/small big toe; Absent/underdeveloped big toe; Aplastic/hypoplastic halluces
Parent terms: is a Abnormal hallux morphology; is a Absent toe
Child terms with annotated genes: Aplasia/Hypoplasia of the phalanges of the hallux (9); Short hallux (38); Absent hallux (3)
